ZNF75D (zinc finger protein 75D)
Homo sapiens, ChEA3 tissue library, prostate

Content: genes co-expressed with the factor in samples of this tissue

Co-expressed genes (300):
ARHGAP6 ACADSB SPIN3 ATOSA ZNF10 SPECC1L STEAP2 LONP2 CFAP70 SECISBP2L TTC19 ALG13 ARFGEF3 FAM111A MPDZ ZNF559-ZNF177 ARMCX5 AL354822.1 ZMAT1 DENND11 SERINC5 SAR1B TUB MIA3 RABGAP1
FBXO25 TBX3 AFF4 ZNF528 PARP11 ZNF417 GK5 ZDHHC21 DMXL1 ATRX SLC30A4 ZNF84 CLN8 LRBA ARMCX3 RLIM SPG11 AVL9 PRUNE2 CIPC TC2N GRK3 ZNF33A ZNF559 RP13-210D15.8
TAB3 LATS1 WDR7 ZFX ZNF780B ATP7A AMD1 ABAT TP53INP1 ZNF586 CDK19 PCMTD1 ZNF189 FAM120C TBC1D9 AKAP11 ZNF606 GRHL2 UBN2 TBCEL CCNH COQ7 PJA2 GOLGB1 ZNF780A
ZNF510 C9orf72 OGT CDYL2 ENDOD1 EPM2AIP1 RELCH DDX17 ZNG1A ZNF217 TTC21B ZFYVE16 KIAA0232 MSI2 KIDINS220 SYNRG ZNF776 RPAIN MECP2 CHD6 ATG2B ACOX1 MKLN1 OGA ZNF708
ZBTB37 DOP1A DPY19L3 KMT2C RBL2 SLC25A27 STAG3 NAIP MYCBP2 ARID2 ZNF449 NKTR SHPRH HDAC8 AASS ZNF587B TTC3 ZNF33B RBM47 ZNF621 RP11-1023L17.1 NKX3-1 COG3 MAP3K2 TNRC6B
ZNF782 ARHGEF9 CBFA2T2 CCDC14 RANBP2 RABEP1 GUSBP2 CHD3 CH17-64J14.4 PLPP6 N4BP2L2 SPDYE15 KLF9 AP000347.2 EML5 EHF XIAP FCF1P5 NEU3 RP11-124L9.2 TVP23C RP11-497H16.5 PPM1A DDX6 SMARCA2
SETD7 SECISBP2 KANSL1L TBL1XR1 DUSP16 ZNF507 RBM12B CAPN7 PDE7A BRWD1 LIG3 UBE3A SMAD9 UTRN CARNS1 ZNF275 MRTFB GUCY1A1 NCOA1 DNAJB14 DCAF16 SLC25A30 COBL SMG6 TMTC2
PYGO1 FAM13B PHF12 SLC22A5 ZKSCAN1 BRAF ZNF562 MON2 TAS2R30 LUC7L2 SNX13 GABRB3 TXLNGY ZNF320 SLX4IP DENND4C GPM6B PBOV1 RGPD6 MAK FAN1 DUXAP9 ZNF701 ERGIC1 GPRASP1
ANK3 ZNF552 RP11-950K24.2 SS18L1 ZNF470 TTC14 WDFY3 TENM1 SHROOM3 TMPRSS2 RP11-1264N5.1 CREBZF EWSR1 MLH3 DNAL1 ZNF808 MLYCD RP11-437B10.1 ACACA TRNT1 GPRASP3 AC010240.2 MPV17L AC092881.1 SCAF8
USP47 BICRAL ALDH6A1 SPATA13 FYRD1 ABCA5 CAB39L MFSD1P1 ARRDC3 CCDC125 NEBL ZNF532 MOB1B AUH RALGAPA1 GPRASP2 ZBTB20 ZNF717 PTGR3 FERP1 USP9Y MBTD1 ZNF571 MAGI1 BLTP1
PCF11 MTERF4 CHORDC1 IFT88 ZNF841 SPIDR MAOA ADARB1 ZNF652 HDHD2 ENTPD4 VMAC POLI SASH1 SLC25A16 BMPR2 IPO5P1 ARID1B NPIPB4 SRSF6 CRYBG3 SYAP1 PCGF3 DDX3P1 ZBTB26
TMEM168 ZNF81 LRP6 SNX19 ZNF814 CTPS2 ATXN3 REV3L GHR AC026248.1 MTMR9 ADPGK ZNF83 CYB5D1 JAK2 UBXN2B HECTD2 LPP ELK4 GCC2 ABCC4 ANKH ZNF493 RFX3 AAK1
